Organism: Escherichia coli K-12 MG1655
Source: iModulonDB, dataset precise1k
Method: independent component analysis of an RNA expression compendium
Expression variance explained: 3.00%

Member genes:
- flgN (b1070): flagellar biosynthesis protein FlgN [Cell motility]
- flgM (b1071): anti-sigma factor for FliA (sigma(28)) [Cell motility]
- flgA (b1072): flagellar basal body P-ring formation protein FlgA [Cell motility]
- flgB (b1073): flagellar basal-body rod protein FlgB [Cell motility]
- flgC (b1074): flagellar basal-body rod protein FlgC [Cell motility]
- flgD (b1075): flagellar biosynthesis, initiation of hook assembly [Cell motility]
- flgE (b1076): flagellar hook protein FlgE [Cell motility]
- flgF (b1077): flagellar basal-body rod protein FlgF [Cell motility]
- flgG (b1078): flagellar basal-body rod protein FlgG [Cell motility]
- flgH (b1079): flagellar L-ring protein [Cell motility]
- flgI (b1080): flagellar P-ring protein [Cell motility]
- flgJ (b1081): putative peptidoglycan hydrolase FlgJ [Cell wall/membrane/envelope biogenesis]
- flgK (b1082): flagellar hook-filament junction protein 1 [Cell motility]
- flgL (b1083): flagellar hook-filament junction protein 2 [Cell motility]
- ves (b1742): HutD family protein Ves [Function unknown]
- ynjH (b1760): DUF1496 domain-containing protein YnjH [Function unknown]
- flhE (b1878): flagellar protein [Cell motility]
- flhA (b1879): flagellar biosynthesis protein FlhA [Cell motility]
- flhB (b1880): flagellar biosynthesis protein FlhB [Cell motility]
- tar (b1886): methyl-accepting chemotaxis protein Tar [Cell motility]
- flhC (b1891): DNA-binding transcriptional dual regulator FlhC [Transcription]
- flhD (b1892): DNA-binding transcriptional dual regulator FlhD [Transcription]
- yecR (b1904): lipoprotein YecR [Function unknown]
- fliZ (b1921): DNA-binding transcriptional regulator FliZ [Transcription]
- fliA (b1922): RNA polymerase, sigma 28 (sigma F) factor [Transcription]
- fliD (b1924): flagellar filament capping protein [Cell motility]
- fliS (b1925): flagellar biosynthesis protein FliS [Cell motility]
- fliT (b1926): flagellar biosynthesis protein FliT [Transcription]
- fliE (b1937): flagellar basal-body protein FliE [Cell motility]
- fliF (b1938): flagellar basal-body MS-ring and collar protein [Cell motility]
- fliG (b1939): flagellar motor switch protein FliG [Cell motility]
- fliH (b1940): flagellar biosynthesis protein FliH [Cell motility]
- fliI (b1941): flagellum-specific ATP synthase FliI [Cell motility]
- fliJ (b1942): flagellar biosynthesis protein FliJ [Cell motility]
- fliK (b1943): flagellar hook-length control protein [Cell motility]
- fliL (b1944): flagellar protein FliL [Cell motility]
- fliM (b1945): flagellar motor switch protein FliM [Cell motility]
- fliN (b1946): flagellar motor switch protein FliN [Cell motility]
- fliO (b1947): flagellar biosynthesis protein FliO [Cell motility]
- fliP (b1948): flagellar biosynthesis protein FliP [Cell motility]
- fliQ (b1949): flagellar biosynthesis protein FliQ [Cell motility]
- fliR (b1950): flagellar biosynthesis protein FliR [Cell motility]
- tsr (b4355): methyl-accepting chemotaxis protein Tsr [Cell motility]

iModulon: FlhDC-2 iModulon
Regulator: FlhDC
Function: Flagellum biosynthesis and export
Category: Uncharacterized
Overlap with the known regulon: precision 86%, recall 46%
